# autosomal recessive nonsyndromic deafness 1A

Organism: Xenopus laevis
Source: Alliance of Genome Resources disease annotations
Evidence codes: IEA electronic annotation

An autosomal recessive nonsyndromic deafness that is characterized by prelingual onset with usually stable hearing loss and has material basis in mutation in the GJB2 gene on chromosome 13q12.

Associated genes (4):
- gjb2.L (gap junction protein beta 2 L homeolog): implicated via orthology, IEA based on GJB2 (Hsa)
- gjb2.S (gap junction protein beta 2 S homeolog): implicated via orthology, IEA based on GJB2 (Hsa)
- gjb3.L (gap junction protein beta 3 L homeolog): implicated via orthology, IEA based on GJB3 (Hsa)
- gjb3.S (gap junction protein beta 3 S homeolog): implicated via orthology, IEA based on GJB3 (Hsa)

Identifier: DOID:0110475
Synonyms: autosomal recessive deafness 1A; AUTOSOMAL RECESSIVE DEAFNESS TYPE 1A; AUTOSOMAL RECESSIVE NONSYNDROMIC HEARING LOSS 1A; DFNB1A; digenic deafness GJB2/GJB3; digenic deafness GJB2/GJB6
Parent terms: is a autosomal recessive nonsyndromic deafness; is a digenic disease
